Craniosynostosis
Homo sapiens, Harmonizome dataset DisGeNET Gene-Disease Associations

A synostosis that results_in premature fusion located_in skull. (Human Disease Ontology, DOID_2340)

Link: https://www.disgenet.org/browser/0/1/0/C0010278
Set type: disease
Association: gene-disease associations curated from genetic association studies
Measurement: genetic association by data aggregation from genome-wide association and other genetic association studies

Genes (491):
ABCB1, ACSL3, ADAMDEC1, ADAMTS3, AGER, AGO2, AGT, AGTR1, AHDC1, AHR, AHSA1, AIMP2, AKT1, ALOX15, ALOX5, ALOX5AP, ALPL, ALX1, ALX3, ALX4, ANK1, ANXA6, ANXA7, AOAH, APC2,
AQP5, ARG1, ARG2, ARR3, ARSA, ATAT1, ATP12A, ATP4A, ATR, ATRIP, AXIN2, AZGP1, B3GAT3, B3GLCT, BAX, BBS9, BCL11B, BCL2, BCL2L12, BDNF, BGLAP, BMP2, BMP6, BMPR1A, BPIFA1,
CAD, CALM1, CALM2, CALM3, CAMKMT, CAMP, CARTPT, CASP3, CASR, CAV1, CCBE1, CCL18, CCL21, CCL25, CCL26, CCL5, CCN2, CCND1, CD180, CD19, CD34, CD52, CD8A, CDC45, CDC6,
CDH11, CDT1, CENPE, CEP152, CFL1, CFTR, CHD7, CHI3L1, CKAP4, CLC, CLCN7, COL10A1, COL17A1, COLEC10, COLEC11, CPAP, CPB2, CRK, CRLF2, CRP, CSF2, CSH1, CSH2, CST1, CST3,
CST8, CST9, CSTA, CTCF, CTLA4, CXADR, CXCL1, CXCL10, CXCL5, CXCL6, CXCL8, CYP11B1, CYP24A1, CYP26A1, CYP26B1, CYP2B6, CYSLTR1, DDX5, DEFB4A, DEFB4B, DLX5, DMBT1, DMP1, DNAH5, DNASE1,
DONSON, DPH1, DPP4, DSG3, DUOX1, DUOX2, DUSP4, EFNA4, EFNB1, EGF, EGFR, EGR2, ENPP1, EPHA1, ERBB2, ERCC2, ERCC3, ERCC6, ERCC8, ERF, ESCO2, EZH2, F2RL1, F3, FAT4,
FBN1, FCGR3A, FES, FGF14, FGF2, FGF3, FGF4, FGF8, FGF9, FGFBP1, FGFR1, FGFR2, FGFR3, FGFR4, FGFRL1, FLNA, FLNB, FNDC3B, FREM1, GAD2, GATA3, GATAD2B, GDF2, GFM1, GH1,
GJA1, GJB1, GJB2, GJB6, GLCCI1, GLI1, GLI3, GLP1R, GMNN, GNAS, GNB3, GNPTAB, GPC1, GPC3, GPC6, GRAP2, GRIN2B, GRK5, GTF2E2, GTF2H5, GZMB, H2AX, H3-3A, HDAC6, HGF,
HIF1A, HLA-DQA1, HLA-DQB1, HLA-DRB1, HMGB1, HNRNPK, HOXD13, HPGDS, HSD11B1, HSPA4, HSPA9, HUWE1, IFIH1, IFNG, IFNL3, IFT122, IFT43, IFT52, IGF1, IGF1R, IGH, IHH, IL10, IL11, IL11RA,
IL13, IL15, IL17A, IL19, IL1A, IL1B, IL2, IL22, IL25, IL33, IL33R, IL36R, IL37, IL4, IL5, IL6, IL6R, IL6ST, IL9, IL9R, IRAK4, IRF6, IRS1, ITGA3, JAG1,
JAK1, KAT6A, KAT6B, KCNMA1, KCNQ5, KHDRBS1, KLK6, KMT2D, KRAS, KRIT1, L1CAM, LAMB1, LBP, LCN2, LDLR, LEMD3, LIG4, LMNA, LMX1B, LOC102723407, LOC102724971, LRP5, LRPAP1, LRPPRC, LRRK2,
LTF, LYZ, MAGEL2, MAP1LC3B, MAP3K7, MAPK1, MAPK14, MAPK8, MASP1, MED12, MED13L, MEGF8, MET, MMP1, MMP9, MMRN1, MN1, MNX1, MPLKIP, MRC1, MSX2, MT-CO2, MUC5AC, MUC5B, MUC7,
MXD3, MYB, MYDGF, NDRG1, NELL1, NFIX, NFKBIA, NGF, NHS, NLRP3, NOD2, NOG, NOS1, NOS3, NOX4, NPPC, NPR2, NPY, NR1H2, NR1I2, NR1I3, NSD1, NSUN2, NT5E, NTRK1,
NUDT6, OCLN, OMP, ORC1, ORC4, ORC6, OSM, PARS2, PCDH1, PCNT, PDGFRA, PGA3, PGA4, PGA5, PGBD3, PHEX, PIK3CA, PIK3CB, PIK3CD, PIK3CG, PIN1, PLA2G10, PLA2G1B, PLA2G2A, PLA2G2D,
PLAT, PLG, PLK4, POLD3, POLDIP2, POMC, POR, POSTN, PPP1CB, PPP1R9B, PPP3CA, PRDX1, PRG2, PRKAR1A, PRKRA, PRRX1, PSAT1, PTEN, PTGDR2, PTGDS, PTGER4, PTGS2, PTH2R, PTPN11, PTPRO,
RAB14, RAB23, RAF1, RASD1, RBBP8, RBM45, RCAN1, RECQL4, REN, RGS21, RNASE3, RNF113A, RNF19A, ROS1, RPE65, RSPRY1, RTTN, RUNX2, S100A12, S100A7, S100A8, S100A9, SCARA3, SCARF2, SCGB1A1,
SCGB3A2, SCN4A, SDC1, SERPINH1, SETD2, SFRP4, SFTPA1, SFTPA2, SFTPB, SFTPD, SGSM3, SHOC2, SIPA1, SIRT1, SKI, SLC12A6, SLC25A24, SLC26A4, SLC2A10, SLC35A2, SLC39A8, SLC52A1, SMAD3, SMAD6, SMC1A,
SMN1, SMN2, SMO, SNAI1, SNX10, SON, SOX6, SPARC, SPECC1L, SPG7, SPINK5, SPP1, SPRR1B, SPRR2A, SPRY1, STAT3, TAP1, TAP2, TAPBP, TAS2R13, TAS2R20, TAS2R38, TCF12, TCIRG1, TEAD1,
TFF1, TFG, TGFA, TGFB2, TGFBR1, TGFBR2, TINAGL1, TLK2, TLR2, TLR3, TLR7, TLR9, TNF, TNFRSF11B, TNFRSF17, TNFRSF9, TNFSF11, TNNI3, TP53, TP63, TRAIP, TRIM13, TRPA1, TRPS1, TRPV1,
TRPV4, TSLP, TUBA1B, TWIST1, USP7, UVRAG, UVSSA, VCAM1, VDR, VIM, VWF, WDR19, WDR35, ZIC1, ZMYND10, ZNF462
